# DNA polymerase III complex

Organism: Arabidopsis thaliana
Source: Gene Ontology annotations
Aspect: cellular component
Evidence codes: IEA electronic annotation

The DNA polymerase III holoenzyme is a complex that contains 10 different types of subunits. These subunits are organized into 3 functionally essential sub-assemblies: the pol III core, the beta sliding clamp processivity factor and the clamp-loading complex. The pol III core carries out the polymerase and the 3'-5' exonuclease proofreading activities. The polymerase is tethered to the template via the sliding clamp processivity factor. The clamp-loading complex assembles the beta processivity factor onto the primer template and plays a central role in the organization and communication at the replication fork.

Genes annotated directly: part of, IEA (5):
- AT1G14460 (AAA-type ATPase family protein)
- AT4G18820 (AAA-type ATPase family protein)
- STI (AAA-type ATPase family protein)
- AT4G24790 (AAA-type ATPase family protein)
- AT5G45720 (AAA-type ATPase family protein)

Identifier: GO:0009360
Synonyms: DNA polymerase III holoenzyme complex
Parent terms: is a DNA polymerase complex
